positive regulation of wound healing spreading of epidermal cells
Homo sapiens, miEAA, miRPathDB GO Biological process mature

microRNAs (4):
- hsa-miR-218-5p
- hsa-miR-101-3p
- hsa-miR-128-3p
- hsa-miR-144-3p
